Disease: castration-resistant prostate carcinoma
Species: Saccharomyces cerevisiae S288C
Database: Alliance of Genome Resources disease annotations
Description: A prostate carcinoma that is characterized by continued growth and spread despite the surgical removal of the testes or medical intervention to block androgen production.
Identifier: DOID:0080909
Synonyms: Androgen Independent Prostatic Cancer; androgen-independent prostatic cancers; Androgen-Independent Prostatic Neoplasm; Androgen Independent Prostatic Neoplasms; Androgen Insensitive Prostatic Cancer; Androgen-Insensitive Prostatic Cancers
Parent terms: is a prostate carcinoma
Evidence codes: IEA electronic annotation

Associated genes (6):
- CHD1 (chromatin-remodeling ATPase CHD1): implicated via orthology, IEA based on CHD1 (Hsa)
- GCY1 (glycerol 2-dehydrogenase (NADP(+)) GCY1): marker via orthology, IEA based on AKR1C3 (Hsa)
- GRE3 (trifunctional aldehyde reductase/xylose reductase/glucose 1-dehydrogenase (NADP(+))): marker via orthology, IEA based on AKR1C3 (Hsa)
- NUF2 (kinetochore-associated Ndc80 complex subunit NUF2): implicated via orthology, IEA based on NUF2 (Hsa)
- YJR096W (aldo-keto reductase superfamily protein): marker via orthology, IEA based on AKR1C3 (Hsa)
- YPR1 (trifunctional aldehyde reductase/carbonyl reductase (NADPH)/glucose 1-dehydrogenase (NADP(+)) YPR1): marker via orthology, IEA based on AKR1C3 (Hsa)
